Organism: Homo sapiens
Source: ChEA3 tissue library, muscle
Content: genes co-expressed with the factor in samples of this tissue

Co-expressed genes (300):
SLC7A3, HMX1, HOXB8, CDX2, GSTM3P1, PLAC1, ZIC3, CDT1, LMX1B, DNMT3B, FANCI, HOXD13, NKX2-1, URAD, IRS4, HOXD10, RP5-862P8.2, RBM11, DLX4, CDC7, CHTF18, CDCA7, RP6-24A23.6, NUDT10, HNRNPA1,
MNX1, ZIC5, RPS2, EXO1, KCNK5, HOXD11, SP9, GLA, ECEL1P1, PAX2, FANCA, SPDYC, ZIC2, CARMIL3, TCOF1, MYT1, NCAPG2, SEPTIN3, CENPH, HOXA1, RAD54L, SULT4A1, CKMT1B, BEND4, RFC5,
FANCD2, RMI2, JAKMIP1, BARHL2, RAC3, RNASEH2A, RFC2, EME1, PRSS30P, UTF1, MAD2L1, CSNK1E, TIMELESS, HMX2, ATP12A, DTL, CALCB, SMC1A, HOXB6, CDK1, TUBB2B, RPL4, ASNS, B4GALT6, DMBX1,
FOXB1, CDC6, RFC3, MYBL2, LIG1, CDC45, PMAIP1, BLM, NUP205, SFTA3, DDX12P, PHGDH, RP11-22B23.1, RAD51AP1, ATF3, SNRPA, LBR, NKX2-8, MAP7D2, CKMT1A, KIF5C, DHFR, CDC25A, LIN28A, NEMP1,
PDX1, PRAC2, EEF1G, NUAK2, DDX11, SCML2, RRP1B, POLD1, RNF138, MCM3, GFI1, LIN28B, RFC4, ZWINT, CLPSL2, MIS18A, NCAPD3, CDK2, TOMM20, TLX1, THOC3, NKX2-2, FANCG, ARF1, SYNGR4,
RECQL4, TICRR, DONSON, PARP1, BEX5, NMU, ARHGAP19, IQGAP3, RADX, PKMYT1, FOXG1, RPS4X, MCM2, PRSS16, MCM4, RPL7A, BCOR, DUSP9, AURKB, USP1, NR5A1, OLIG2, TEX13B, PRC1, RP11-746P2.3,
NUP62CL, HMGN1, MCM10, CDCA5, ASF1B, FOXC1, NUP210, PKN3, NUSAP1, RDM1, CRYGD, ERO1B, AGBL5, SMARCD1, ZDHHC22, CAMKV, HDAC1, HAUS6, GDI1, PRDM13, PRIM1, SCML1, EDARADD, GLO1, P2RX2,
LARGE2, ESPL1, C18orf54, TROAP, DSG2, RUMY4, E2F2, MELK, SEPTIN6, RUMY2, TP73, RP11-819M15.2, ATAD5, CBY2, JPT2, GTPBP3, SMIM45, PHF21B, PAICS, SPIN4, KCNQ2, FBXO5, MZT1, GINS1, PACC1,
PSIP1, SSRP1, GLB1L2, UPF3B, RPRM, PABIR2, YARS1, SNRPB, NKX2-4, TERF1, CD19, EN2, GFRA3, FAM199X, CBS, PCNA, RP11-599J14.2, FAM89A, AGK, SLAIN1, PTGES3, RHBDL3, CELSR3, CENPU, NUF2,
PRR14, GRID2IP, NCAPH, AP000936.1, EIF2S3, FBL, KNTC1, BORA, VHL, KIF22, PYGL, RPL36A, FOXA3, CNOT6, SLC39A2, SNX10, BLMH, YWHAE, DSN1, SRP9, ENTREP2, BAIAP2L1, E2F6P4, HMGN2, KHDRBS1,
RAD54B, EFNA2, NHLH2, RP11-423H2.1, PDZD4, PRPS1, POLA2, AP000344.4, RBBP4, NUP133, H1-0, CASP2, HEY1, AARS1, PASK, PABPC1L2B, MCM6, UBE2T, ZBTB33, PHF6, RRM2P3, MSH6, NEIL3, TVP23C-CDRT4, HPRT1,
ELOVL2, TP53, RRM1, GMCL1, KLRG2, ANKRD34B, CDC25C, PSMC3IP, MCM7, RPS6KA1, GRK6, NKRF, MSH2, DLX5, H2BW1, ALG6, FGF19, BRCA1, MND1, SFXN1, SUPT16H, LRCH2, MDC1, SLC25A35, ZWILCH

Transcription factor: HOXB9 (homeobox B9)
